CELA3A (Homo sapiens): relations recorded in curated interaction databases

CELA3A interacts with AGTRAP (IntAct/BioGRID) [PMID 32296183]; BTBD1 (BioGRID) [PMID 33961781]; C1QL4 (BioGRID) [PMID 33961781]; CDC42EP1 (BioGRID) [PMID 33961781]; CELA3B (BioGRID) [PMID 33961781]; CNTNAP3 (IntAct/BioGRID) [PMID 28514442]; CREB3 (IntAct/BioGRID) [PMID 21516116]; FBXO7 (IntAct/BioGRID) [PMID 28514442, 33961781]; GALNT1 (BioGRID) [PMID 33961781]; HELZ (IntAct/BioGRID) [PMID 28514442, 33961781]; HSPA5 (BioGRID) [PMID 33961781]; IGF1R (BioGRID) [PMID 33961781]; INS (BioGRID) [PMID 32457219]; KREMEN2 (BioGRID) [PMID 33961781]; METRN (BioGRID) [PMID 33961781]; NFXL1 (BioGRID) [PMID 33961781]; PCSK5 (IntAct/BioGRID) [PMID 28514442, 33961781]; POGLUT2 (BioGRID) [PMID 33961781]; POLD3 (BioGRID) [PMID 33961781]; POMGNT1 (BioGRID) [PMID 33961781]; POTEF (IntAct/BioGRID) [PMID 28514442, 33961781]; PPIP5K2 (IntAct/BioGRID) [PMID 28514442, 33961781]; PPP2R5D (IntAct/BioGRID) [PMID 28514442, 33961781]; RARS2 (BioGRID) [PMID 33961781]; SLC25A4 (BioGRID) [PMID 33961781].
CELA3A interacts with STAT1 (BioGRID) [PMID 33961781]; TMEM132A (IntAct/BioGRID) [PMID 28514442]; TROAP (IntAct/BioGRID) [PMID 28514442, 33961781]; TUBA1A (BioGRID) [PMID 33961781]; TUBA4A (IntAct/BioGRID) [PMID 28514442]; TUBB8 (IntAct/BioGRID) [PMID 28514442, 33961781]; WNT16 (BioGRID) [PMID 33961781]; ZNF843 (BioGRID) [PMID 33961781].